PMC7061489-NIHMS1529571-supplement-1529571 Supp Tab2.xlsx-intestine DEGs up-Unnamed 4
Homo sapiens, Enrichr library Rummagene signatures

Study: PMC7061489
Set type: gene sets mined from supplementary tables of open-access papers
Resource: https://rummagene.com/

Labelled up (260):
ABI3BP, ACAP1, ACOT1, ACOT2, ACSM1, ADAMTS1, AIM2, ANGPTL4, APLNR, APOC1, APOC3, APOE, ARHGAP30, ARHGDIB, ATP4A, ATP4B, ATP6V0D2, BANK1, BIRC3, BPIFB1, C1QA, C1QB, C2, CALCRL, CARD11,
CASP4, CASP5, CCL19, CCL20, CCL21, CCL28, CCR6, CCR7, CD163, CD180, CD19, CD22, CD24, CD28, CD36, CD37, CD48, CD53, CD79A, CD79B, CDA, CFI, CH25H, CHGA, CHST12,
CHST15, CIDEC, CIITA, CLDN2, CMA1, COL24A1, COL3A1, COL9A2, CORO1A, CR2, CRYAA, CSF2RB, CTSG, CXCL1, CXCL13, CXCL2, CXCL3, CXCL9, CXCR4, CYP2E1, CYTH4, DAB2, DOCK2, DOK3, EFNA2,
EGFL7, EMCN, ESR2, F13A1, FADS2, FAM13A, FAT4, FCGR2A, FCGR2B, FCGR2C, FCGR3A, FCGR3B, FCRL3, FCRL5, FCRLA, FN3KRP, FNDC1, GABRE, GBP5, GIMAP4, GIMAP7, GKN1, GKN2, GLDC, GMFG,
GPNMB, GUCA2A, GZMK, HAPLN3, HBA1, HBA2, HCLS1, HLA-DMB, HLA-DOA, HLA-DOB, HLA-DQA1, HLA-DQA2, HLA-DQB1, HLA-DQB2, HLA-DRB1, HLA-DRB3, HLA-DRB4, HLA-DRB5, HMGCS2, HMOX1, HOMER2, IFI44, IFITM1, IFITM3, IGLL1,
IGLL5, IL21R, IRF4, JAK3, KCNA3, KCND3, KCNG1, KCNJ15, KCNJ16, KCNN3, KDR, KLHL6, KRT80, LAX1, LIPF, LMX1A, LPGAT1, LSP1, LTB, LTF, MAMDC4, MAP4K1, METTL27, MMD, MMP12,
MNDA, MS4A1, MS4A4A, MS4A4E, MSLN, MSR1, MST1, MST1L, MUC20, NAT8, NAT8B, NEU4, NLRP1, NNMT, NOMO1, NOMO2, NOMO3, NOTUM, NPL, NPNT, OLFML2B, ORAI2, PALM2AKAP2, PAPLN, PAQR6,
PDCD1, PDE6G, PDZK1IP1, PKIB, PLA2G2D, PLA2G4C, PLEK, PLXNA3, PMP22, PNCK, PNRC2, POSTN, POU2AF1, POU2F2, PPP1R16B, PRKX, PRKY, PRSS1, PRSS2, PRSS3, PRSS3P2, PSCA, PTPN7, PTPRC, PTPRCAP,
PYHIN1, PYROXD2, RAC2, RAMP3, RASSF2, REC8, REG1A, REG1B, RHOB, RIPOR2, RUNX2, S100G, S1PR1, S1PR4, SASH3, SCN3B, SELL, SEMA3C, SEMA7A, SERPINA1, SHC2, SHF, SHROOM4, SLAMF7, SLC11A2,
SLC16A13, SLC16A2, SLC18A1, SLC34A3, SLC37A2, SLC40A1, SLC43A2, SNX20, ST6GAL1, STMN2, SUSD2, SYT12, TFF1, TMEM200A, TMPRSS6, TMSB4X, TNFRSF13B, TNFRSF17, TNFRSF21, TOX2, TPSG1, TRPC6, TRPV6, TUBA1A, TUBB2B,
TXNDC5, UBD, UCP3, VCAM1, VPREB3, WDFY4, WDR72, WNT11, ZC3H12A, ZFAT
